Organism: Homo sapiens
Source: ChEA3 tissue library, upper GI
Content: genes co-expressed with the factor in samples of this tissue

Co-expressed genes (300):
CD163 CYBB CD53 HCLS1 CXCL8 FCGR3A HLA-DRA SLAMF8 CD163L1 HLA-DRB1 CD14 FTL C1QB CD74 C1QC LGMN CCR1 MARCO CCL18 CXCL3 CCL13 CSF3 MAGEA6 MAGEA4 MAGEA1
MAGEA9 SRGN CCL7 NAMPT CTAG2 MAGEA9B LAPTM5 PRSS21 LCP2 ADORA2BP1 PRAME IRGC CXCL1 MMP9 MMP12 NDUFA5P6 CXCL5 CT45A3 SAMSN1 TIPE2 FERMT3 CTSB TDO2 RP11-393B14.2 ABCA4
KRTAP13-2 PLEK RGS1 MPEG1 AQP9 TRAV13-1 C3AR1 RBMY1A3P OR8G5 C1S LILRB5 MME FTH1 STAB1 FPR3 HLA-DPA1 SLCO2B1 TMIGD3 MNDA XXBAC-BPG541D20.6 HLA-DRB4 ITGAM GIMAP5 U82695.5 MS4A6E
KCNK13 EBI3 XXBAC-BCX360G3.2 XXBAC-BPG554J19.2 HHIPL2 RP11-415I12.2 F13A1 TLR4 GGT5 CTSL IL10RA HLA-DRB3 SIGLEC1 RP3-341D10.1 C1QA HSD11B1 SAT1 RP11-153M7.1 AP000351.3 NCF2 SLA C1GALT1P2 AL135787.1 GPR84 RP11-407A16.1
CT45A1 RP11-147K6.1 RPL12P31 MTCO1P28 CXCL9 TREM1 APOE AF228730.13 CCN4 AOAH HK3 WBP1L HLA-DMA FTLP2 TCP1P1 PTPRC PLXND1 DCANP1 MAGEA2B GGTLC4P GPBAR1 C20orf141 CCL23 LILRB2 KIR3DL2
SRMS CTD-2396E7.7 AC079325.6 TAGLN2P1 RPL30P7 TPT1P10 CD300A VSIG4 TRPC5 VMP1 NPL CXCL2 NNMT RPS7P12 RUBCNL RPL21P67 CD80 AC009091.1 CTB-60B18.23 IGLVI-42 FCGR1CP HLA-DMB TSKS TRAV17 RP11-1198D22.1
CASP5 RP11-341G5.2 IL1B CEBPB CTB-52I2.3 COL6A2 HCK SOX5P1 IL6 NUTM1 PKD1L2 C1R TRAV14DV4 RP11-497H16.8 CD209 GSTM3P1 CD68 TRBV20-1 RP11-43D4.2 MAP3K8 HLA-DQB1 LACC1 ZC3H12A TNFRSF1B RP11-501M7.1
GIMAP6 AC068657.2 RP11-667M19.4 DPEP2 MS4A7 TNFRSF4 RP11-24H1.1 COL5A3 TTLL13 TRPC2 SEPTIN4 IFI30 PTCRA IGHD TRBV28 NPTX2 FUT7 MERTK CTSS CCR8 LIF IKZF1 APOBR CTC-311G1.1 CLEC5A
AIF1 PFKFB3 ZP1 EMILIN2 TNFAIP3 OLFML2B RP11-53M11.5 HIF1A MGAT5 MRC1 IL3RA COL6A3 SLED1 CARD16 ADAM8 RTP5 C19orf84 CD200R1 TAGAP RP4-738P11.3 CMKLR1 KIF21B TRAV9-2 CTB-47B8.5 RYR1
EPAS1 CTSZ ASIC5 ARHGDIB CCNL1 CD93 EPB41L3 MAPK11 KIR2DS4 CCL24 CCR2 LAGE3P1 RP11-212P7.1 SGK1 NFKB1 CXCL10 ADAP2 GLIPR1 SHC1 AC000095.9 EEF1A1P11 CST3 MEIS3P1 LIMS4 C4B
OR11H4 ANO2 TRAF1 CYTH4 SELL RP11-536C10.13 TPSAB1 AC009487.6 CSF1R CD33 POU5F1P3 CFL1P7 AC126365.1 POM121L8P RP11-395C17.1 MAFB CD177P1 RP11-317B7.2 CSAG4 UQCRC2P1 HLA-E BMS1P16 DAQB-331I12.15 TLR6 RP5-860F19.8
WAS RPS12P23 FPR2 FCER1G ALX1 RPL12P41 OXCT2P1 TBC1D16 RP11-613H2.2 DOCK2 PPBP TRAV27 GADD45A RPL35AP32 SLC25A5P3 ALOX5AP EIF1P7 GUCA2A SLC26A3 ITGB3 CYP4Z1 IGFBP1 TYROBP TRAV8-6 OR2B6

Transcription factor: SPI1 (Spi-1 proto-oncogene)
